# RNA repair (GO:0042245)

Organism: Homo sapiens
Source: miEAA, GO Annotations indirect mature

microRNAs (38):
hsa-let-7b-5p, hsa-miR-1225-3p, hsa-miR-1233-3p, hsa-miR-1273h-5p, hsa-miR-1972, hsa-miR-30b-3p, hsa-miR-30c-1-3p, hsa-miR-30c-2-3p, hsa-miR-3122, hsa-miR-3689a-3p, hsa-miR-3689b-3p, hsa-miR-3689c, hsa-miR-378a-5p, hsa-miR-3913-5p, hsa-miR-4266, hsa-miR-450a-1-3p, hsa-miR-4641, hsa-miR-4650-5p, hsa-miR-4695-5p, hsa-miR-4738-5p, hsa-miR-4743-5p, hsa-miR-4768-3p, hsa-miR-4779, hsa-miR-5587-5p, hsa-miR-6134,
hsa-miR-6513-5p, hsa-miR-6731-5p, hsa-miR-6779-5p, hsa-miR-6780a-5p, hsa-miR-6788-5p, hsa-miR-6801-5p, hsa-miR-6807-5p, hsa-miR-6878-5p, hsa-miR-7977, hsa-miR-8060, hsa-miR-8085, hsa-miR-887-5p, hsa-miR-98-5p
